# optic chiasm

Organism: Danio rerio
Source: ZFIN single-gene phenotypes, by affected structure or process
Aspect: zebrafish anatomy

Decussation of cranial nerve II axons whereby the retinal axons cross the midline, projecting contralaterally through the optic tract.

Genes whose perturbation gives this phenotype (14):
- prokr1b (prokineticin receptor 1b): (neuron projection morphology) prokr1b<ct814/ct814>; zf103Tg ZDB-PUB-200508-5
- kof: (malformed) kof<rw309/rw309> ZDB-PUB-070820-12
- gli2a (GLI family zinc finger 2a): (malformed) gli2a<ty119/ty119> ZDB-PUB-970210-11; (malformed) gli2a<ty17a/ty17a> ZDB-PUB-970210-11; (absent) gli2a<ty119/ty119> ZDB-PUB-990302-44
- slit2 (slit homolog 2 (Drosophila)): (cranial nerve II disorganized) WT + MO1-slit2 ZDB-PUB-210519-6; (morphology) slit2<ipm1/+> ZDB-PUB-210519-6; (axon disorganized) WT + MO1-slit2 ZDB-PUB-210519-6; 3 more
- aus: (defasciculated) aus<t294> ZDB-PUB-990507-9
- robo2 (roundabout, axon guidance receptor, homolog 2 (Drosophila)): (axon morphology) robo2<ti272z/ti272z>; s356tTg ZDB-PUB-100719-67
- atoh7 (atonal bHLH transcription factor 7): (absent) atoh7<th241/th241>; cu2Tg ZDB-PUB-200719-6
- disp1 (dispatched RND transporter family member 1): (aplastic) disp1<tf18b/tf18b> ZDB-PUB-970210-11
- pax2a (paired box 2a): (cranial nerve II malformed) pax2a<uy221Tg/uy221Tg> ZDB-PUB-161013-9; (cranial nerve II ipsilateral to optic chiasm cranial nerve II) pax2a<tu29a/tu29a> ZDB-PUB-090324-9; (absent) pax2a<uy221Tg/uy221Tg> ZDB-PUB-161013-9
- gli1 (GLI family zinc finger 1): (malformed) gli1<ts269/ts269> ZDB-PUB-970210-11
- smo (smoothened, frizzled class receptor): (malformed) smo<hi229Tg> ZDB-PUB-010814-7; (malformed) smo<hi1640Tg> ZDB-PUB-010814-7; (absent) smo<b641/b641> (AB) ZDB-PUB-010927-3
- lhx2b (LIM homeobox 2b): (absent) lhx2b<tv42z/tv42z> ZDB-PUB-121220-30; (aplastic) lhx2b<tv42z/tv42z> ZDB-PUB-111012-3
- snf8 (SNF8 subunit of ESCRT-II): (morphology) NHGRI-1 + MO1-snf8 + MO4-tp53 ZDB-PUB-240301-10
- ssbp1 (single-stranded DNA binding protein 1): (decreased area) WT + MO3-ssbp1 ZDB-PUB-190925-15

Identifier: ZFA:0000556
Synonyms: chiasma opticum; optic commissure
Parent terms: is a diencephalic white matter
